# Thiel-Behnke corneal dystrophy

Organism: Homo sapiens
Source: GenCC gene-disease validity submissions

Genes (1):
- TGFBI (transforming growth factor beta induced): supportive (autosomal dominant, Orphanet) PMID:26464103; definitive (autosomal dominant, G2P) PMID:9054935 PMID:9780098

Identifier: MONDO:0011185
